# Kinase Perturbations from GEO

Organism: Homo sapiens
Source: Enrichr library Enrichr Libraries Most Popular Genes
Set type: genes that appear most often in gene set libraries or data types
Resource: http://amp.pharm.mssm.edu/Enrichr

Up-regulated or higher (130):
ANXA2, SPG7, DYNLL1, SH3BGRL, KATNA1, SERINC3, EIF3D, ATP6V1D, TMA7, PTTG1IP, PSMB1, TPP1, RPS13, PTP4A2, B2M, RPS16, FTH1, PSMC2, EIF2B2, CDS2, RPS11, EEF1B2, RPS3, CTSA, RPL10A,
TMEM185B, DYNLRB1, RPS15A, LAMP2, REXO2, LRPAP1, PGK1, DNAJC3, SSR1, SAT1, MAP2K4, UBE2I, SRP72, VIM, VRK3, TXNDC15, SYNCRIP, C1QBP, PHB2, APLP2, C19orf12, PSMD4, LGALS8, MKRN1, PAIP2,
USP47, AGPAT3, VAPA, PDIA3, TIMP2, RPL15, MRPL10, OSBPL2, MLX, DAZAP2, TSPAN3, STX7, FYRD1, DNAJC7, YWHAQ, PDLIM1, RPS24, ANAPC16, GADD45A, HSPA8, TGM2, GRN, HIPK2, VPS53, CYLD,
RPL19, RBBP7, CKS2, OAZ1, PSMA5, UBE2R2, LPIN1, RPS12, SEC14L1, MRPL13, OTULIN, SELENOS, FBXO7, TMED10, H2AZ2, FAM8A1, PARK7, RUFY2, GLO1, PSAP, RTN3, SLC25A3, RAC1, DAP3, HEXB,
NDFIP1, MBD1, BSDC1, PSMA4, RAB22A, ITM2B, ANXA4, TNFRSF4, CDYL, PON2, RAB10, BRD8, ASNS, RPL38, BABAM2, CDC42SE1, PSMF1, PRKRA, FIBP, PSMD11, RPS20, PSMB4, MAP1LC3B, MTPN, AKR1A1,
RPLP2, CD276, CTSB, ARL8B, PPP3CA

Down-regulated or lower (106):
ARIH2 PCBP1 LDLR USP39 AHCY TGS1 PNP GTF3A MBD2 SERBP1 UBE2D2 ZNF207 SYPL1 PUS7 ANAPC5 RPS13 UFSP2 HNRNPAB ATP1A1 TMEM97 NOC2L DDX18 PSME3 MANF DUSP11
PHB2 BCAT1 PDIA6 SRP72 LBR GART DTYMK KARS1 DNAJC3 STMN1 AK2 SLC25A5 TPT1 NSUN2 PPA1 NPM1 RPS3 PAICS LDHB KRAS SOD1 WDR43 C1QBP MAP2K3 PDHA1
LRRC59 HIPK2 TRIP12 HAT1 HIVEP3 FBL MAPKAPK2 COX5A ATG5 UBTF MPZL1 PGK1 IRAG2 UBE2F NIFK BAG1 TERF2IP RGS19 HSPA14 RHOQ PPIA SHMT1 QDPR RPLP2 SPCS3
RAB14 RPL15 CDS2 IGHMBP2 WWP2 ILKAP EIF3G SQLE CCT6A XRCC6 SYNCRIP MCM7 RFC2 SLC3A2 RPS16 KPNB1 HSPA8 SET RPL38 DHX40 PCBP2 MTF2 MRPL52 GLUL ODC1
RPS2 CZIB CCT4 CTBP1 ATP5MC3 UBE2Q1
